MAPRE1 (Homo sapiens): relations recorded in curated interaction databases

MAPRE1 interacts with ABCB1 (BioGRID) [PMID 24552808]; ABCE1 (BioGRID) [PMID 25659154]; ABLIM1 (IntAct/BioGRID) [PMID 26496610, 34079125]; ACTN1 (IntAct/BioGRID) [PMID 26496610]; ACTN4 (IntAct/BioGRID) [PMID 26496610]; ACTR10 (BioGRID) [PMID 35271311]; ACTR1A (IntAct/BioGRID) [PMID 26496610, 35271311]; ACTR1B (BioGRID) [PMID 35271311]; ACTR2 (BioGRID) [PMID 35271311]; ACTR3 (BioGRID) [PMID 35271311]; ADD1 (IntAct/BioGRID) [PMID 26496610]; ADD3 (IntAct/BioGRID) [PMID 26496610]; AFAP1 (IntAct/BioGRID) [PMID 26496610]; AFG2A (BioGRID) [PMID 35271311]; AKAP9 (IntAct/BioGRID) [PMID 26186194, 26496610, 28514442, 29162697, 33961781, 35271311]; ALDH3A2 (BioGRID) [PMID 35271311]; ALMS1 (BioGRID) [PMID 34079125]; ANKRD26 (BioGRID) [PMID 34079125]; APC (IntAct/BioGRID/HPRD) [PMID 10773885, 11470413, 11943150, 12388762, 19632184, 23001180 and 5 more]; APC2 (BIND/IntAct/HPRD) [PMID 10644998]; APP (BioGRID) [PMID 20205790, 21832049]; ARHGAP17 (BioGRID) [PMID 34079125]; ARHGAP21 (BioGRID) [PMID 34079125]; ARHGEF16 (BioGRID) [PMID 34079125]; ARHGEF2 (BioGRID) [PMID 29089450].
MAPRE1 interacts with ARL8B (BioGRID) [PMID 35844135]; ARPC1B (IntAct) [PMID 26496610]; ARPC2 (BioGRID) [PMID 35271311]; ARPC4 (BioGRID) [PMID 35271311]; ARPC5 (BioGRID) [PMID 35271311]; AURKA (BioGRID) [PMID 19696028]; AURKB (IntAct/DIP/BioGRID) [PMID 18477699, 19696028]; AXIN1 (IntAct/BioGRID) [PMID 26496610]; BAG1 (BioGRID) [PMID 34428256]; BAG2 (BioGRID) [PMID 35271311]; BAG3 (BioGRID) [PMID 23824909, 34079125]; BAP1 (BioGRID) [PMID 35446349]; BAZ1B (BioGRID) [PMID 35271311]; BCL3 (BioGRID) [PMID 24552808]; BICD1 (BioGRID) [PMID 35271311]; BICD2 (BioGRID) [PMID 28718761, 35271311]; BIRC3 (BioGRID) [PMID 30948266]; BLMH (IntAct/BioGRID) [PMID 26496610]; BRD1 (BioGRID) [PMID 35271311]; BRD4 (BioGRID) [PMID 32416067]; BSG (BioGRID) [PMID 35271311]; C12orf43 (BioGRID) [PMID 35271311]; C1orf198 (BioGRID) [PMID 34079125]; C20orf202 (IntAct/BioGRID) [PMID 32296183]; C7orf50 (BioGRID) [PMID 35271311].
MAPRE1 interacts with CALM1 (BioGRID) [PMID 26496610]; CALM2 (IntAct/BioGRID) [PMID 26496610]; CALM3 (BioGRID) [PMID 26496610]; CALML3 (IntAct/BioGRID) [PMID 26496610]; CAMK2G (BioGRID) [PMID 29162697]; CAMSAP1 (BioGRID) [PMID 34079125]; CAMSAP2 (BioGRID) [PMID 34079125]; CAMSAP3 (BioGRID) [PMID 34079125]; CAPRIN1 (BioGRID) [PMID 35271311]; CAPZA1 (IntAct/BioGRID) [PMID 26496610, 35271311]; CAPZA2 (BioGRID) [PMID 35271311]; CAPZB (BioGRID) [PMID 35271311]; CASC3 (BioGRID) [PMID 35271311]; CASK (BioGRID) [PMID 30217970]; CBL (BioGRID) [PMID 34079125]; CBX1 (BioGRID) [PMID 35271311]; CCDC124 (BioGRID) [PMID 35271311]; CCDC138 (BioGRID) [PMID 35271311]; CCDC77 (IntAct/BioGRID) [PMID 26496610]; CCDC88A (BioGRID) [PMID 35271311]; CCNF (BioGRID) [PMID 36114006]; CCSER1 (IntAct/BioGRID) [PMID 32296183]; CCSER2 (BioGRID) [PMID 34079125, 35271311]; CD109 (IntAct/BioGRID) [PMID 26496610]; CD2AP (BioGRID) [PMID 29162697].
MAPRE1 interacts with CD59 (IntAct/BioGRID) [PMID 26496610]; CDC42 (BioGRID) [PMID 31478661]; CDH1 (BioGRID) [PMID 25468996]; CDK2 (BioGRID) [PMID 21319273]; CDK5RAP2 (IntAct/BioGRID) [PMID 21988832, 26496610, 29162697, 34079125, 35271311, 35709258]; CDK5RAP3 (BioGRID) [PMID 35271311]; CDKAL1 (BioGRID) [PMID 34079125]; CENPE (BioGRID) [PMID 35271311]; CENPK (BioGRID) [PMID 35271311]; CEP104 (IntAct/BioGRID) [PMID 26638075]; CEP131 (IntAct/BioGRID) [PMID 26496610, 35271311]; CEP135 (IntAct/BioGRID) [PMID 26638075, 35271311]; CEP162 (IntAct/BioGRID) [PMID 26496610]; CEP170 (IntAct/BioGRID) [PMID 26496610, 26638075, 34079125, 35271311]; CEP170B (BioGRID) [PMID 34079125]; CEP19 (IntAct/BioGRID) [PMID 26638075]; CEP250 (BioGRID) [PMID 35271311]; CEP290 (IntAct/BioGRID) [PMID 26638075]; CEP350 (IntAct/BioGRID) [PMID 26496610, 34079125, 35271311]; CEP43 (IntAct/BioGRID) [PMID 16314388, 26496610, 34079125, 35271311]; CEP55 (BioGRID) [PMID 35271311]; CEP72 (IntAct/BioGRID) [PMID 26496610]; CEP97 (BioGRID) [PMID 35271311]; CFTR (IntAct) [PMID 36012204]; CGAS (BioGRID) [PMID 30471916].
MAPRE1 interacts with CHRM5 (BioGRID) [PMID 35271311]; CKAP2 (BioGRID) [PMID 34079125, 35271311]; CKAP2L (BioGRID) [PMID 34079125]; CKAP5 (BioGRID) [PMID 26344197, 29162697, 34079125, 35271311]; CLASP1 (BIND/IntAct/BioGRID/HPRD) [PMID 15631994, 23001180, 26496610, 34079125, 35271311]; CLASP2 (IntAct/BioGRID) [PMID 19632184, 23001180, 26186194, 26496610, 27173435, 28514442 and 4 more]; CLIP1 (IntAct/DIP/BioGRID) [PMID 16455083, 17563362, 17828277, 24997520, 26496610, 27173435 and 2 more]; CLIP2 (IntAct/BioGRID) [PMID 26496610, 35271311]; CLTA (IntAct/BioGRID) [PMID 26496610]; CLTB (IntAct/BioGRID) [PMID 26496610]; CLTC (IntAct/BioGRID) [PMID 26496610]; CMSS1 (BioGRID) [PMID 35271311]; CNOT1 (BioGRID) [PMID 35271311]; CNOT10 (BioGRID) [PMID 35271311]; COBL (IntAct/BioGRID) [PMID 26496610]; COPS5 (BioGRID) [PMID 17350042, 31950832]; COPS7A (BioGRID) [PMID 17350042]; COPS8 (BioGRID) [PMID 17350042]; COX8A (BioGRID) [PMID 34079125]; CPM (IntAct/BioGRID) [PMID 26496610]; CSN3 (BioGRID) [PMID 17350042]; CSPP1 (BioGRID) [PMID 35271311]; CTNNA1 (IntAct/BioGRID) [PMID 26496610, 29162697]; CTNNB1 (IntAct/BioGRID) [PMID 10773885, 26496610, 35271311]; CTTN (BioGRID) [PMID 29162697].
MAPRE1 interacts with CYBC1 (BioGRID) [PMID 35271311]; CYLD (BioGRID) [PMID 24552808]; DAB2 (IntAct/BioGRID) [PMID 26496610]; DBN1 (IntAct/BioGRID) [PMID 26496610]; DCTN1 (IntAct/DIP/BioGRID/HPRD) [PMID 12388762, 17828277, 23386061, 24997520, 26496610, 26638075 and 3 more]; DCTN2 (IntAct/BioGRID) [PMID 26496610, 27173435, 35271311]; DCTN3 (BioGRID) [PMID 35271311]; DCTN4 (BioGRID) [PMID 34079125, 35271311]; DCTN5 (BioGRID) [PMID 35271311]; DCTN6 (BioGRID) [PMID 35271311]; DDX18 (BioGRID) [PMID 35271311]; DDX21 (BioGRID) [PMID 35271311]; DDX50 (BioGRID) [PMID 35271311]; DHX36 (BioGRID) [PMID 35271311]; DIAPH3 (BioGRID) [PMID 34079125]; DIP2B (BioGRID) [PMID 34079125]; DKC1 (BioGRID) [PMID 35271311]; DLG5 (BioGRID) [PMID 34079125]; DLGAP5 (BioGRID) [PMID 34079125]; DNAJB5 (BioGRID) [PMID 33957083]; DNAJC2 (BioGRID) [PMID 33957083]; DNAJC6 (BioGRID) [PMID 33957083]; DNMBP (BioGRID) [PMID 34079125]; DRG1 (BioGRID) [PMID 35271311]; DSP (IntAct) [PMID 25225338].
MAPRE1 interacts with DST (IntAct/BioGRID) [PMID 19632184, 22696216, 26186194, 26496610, 28514442, 29162697 and 3 more]; DYNC1H1 (IntAct/BioGRID) [PMID 26496610, 35271311]; DYNC1I2 (IntAct/BioGRID) [PMID 26496610, 35271311]; DYNC1LI1 (BioGRID) [PMID 35271311]; DYNC1LI2 (BioGRID) [PMID 35271311]; DYNLL1 (BioGRID) [PMID 35271311]; DYNLL2 (BioGRID) [PMID 35271311]; DYNLRB1 (IntAct/BioGRID) [PMID 26496610, 35271311]; DYNLT1 (BioGRID) [PMID 35271311]; DYNLT3 (BioGRID) [PMID 35271311]; EDF1 (BioGRID) [PMID 35271311]; EEF1G (BioGRID) [PMID 35271311]; EIF1B (IntAct) [PMID 17353931]; EIF2S2 (BioGRID) [PMID 35271311]; EIF3A (BioGRID) [PMID 35271311]; EIF3M (BioGRID) [PMID 35271311]; EIF4A3 (BioGRID) [PMID 35271311]; EIF4B (BioGRID) [PMID 35271311]; EIF4G1 (BioGRID) [PMID 35271311]; EIF4G2 (BioGRID) [PMID 34079125]; EIF4H (BioGRID) [PMID 34079125]; EIF5B (BioGRID) [PMID 35271311]; EML4 (BioGRID) [PMID 34079125]; ENG (IntAct/BioGRID) [PMID 31540324]; EP300 (BioGRID) [PMID 30110629].
MAPRE1 interacts with EPB41 (IntAct) [PMID 17353931]; EPS15 (IntAct/BioGRID) [PMID 26496610]; ERC1 (IntAct/BioGRID) [PMID 26496610, 35271311]; ERCC6 (BioGRID) [PMID 35271311]; EWSR1 (BioGRID) [PMID 24999758]; EZH2 (BioGRID) [PMID 35271311]; FAM83H (BioGRID) [PMID 29162697]; FAS (BioGRID) [PMID 34917906]; FAU (BioGRID) [PMID 35271311]; FCHO1 (BioGRID) [PMID 33961781]; FEZ1 (IntAct) [PMID 20547877]; FGFR4 (IntAct/BioGRID) [PMID 35384245]; FHIP2A (BioGRID) [PMID 35271311]; FLNA (IntAct/BioGRID) [PMID 26496610]; FLNB (BioGRID) [PMID 35271311]; FMR1 (BioGRID) [PMID 35271311]; FN1 (IntAct/BioGRID) [PMID 19738201]; FXR1 (BioGRID) [PMID 35271311]; FYN (IntAct/BioGRID) [PMID 26496610]; G3BP1 (BioGRID) [PMID 26777405]; GAS2L1 (IntAct/BioGRID) [PMID 26186194, 26496610, 28514442, 29162697, 33961781]; GAS2L2 (IntAct/BioGRID) [PMID 32296183, 33961781]; GCC2 (BioGRID) [PMID 35271311]; GH1 (IntAct) [PMID 17353931]; GIGYF2 (BioGRID) [PMID 35271311].
MAPRE1 interacts with GNAI2 (IntAct/BioGRID) [PMID 26496610]; GOLGA1 (BioGRID) [PMID 34079125]; GPC1 (BioGRID) [PMID 27576135]; GPR137 (BioGRID) [PMID 35271311]; GTPBP4 (BioGRID) [PMID 35271311]; GTSE1 (BioGRID) [PMID 30217970, 34079125, 35271311]; H1-0 (BioGRID) [PMID 35271311]; H2AC14 (BioGRID) [PMID 35271311]; H2AC20 (BioGRID) [PMID 35271311]; H2AC21 (BioGRID) [PMID 35271311]; H2BC21 (BioGRID) [PMID 35271311]; HDAC6 (BioGRID) [PMID 19737819]; HERC2 (BioGRID) [PMID 35271311]; HLA-B (IntAct) [PMID 17353931]; HLA-C (IntAct) [PMID 17353931]; HMMR (BioGRID) [PMID 34079125]; HNRNPUL2 (BioGRID) [PMID 35271311]; HOOK1 (BioGRID) [PMID 35271311]; HOOK2 (BioGRID) [PMID 35271311]; HOOK3 (BioGRID) [PMID 35271311]; HP1BP3 (BioGRID) [PMID 35271311]; HPSE (IntAct) [PMID 26496610]; HSP90AB1 (IntAct/BioGRID) [PMID 26496610]; HSPA12B (BioGRID) [PMID 33957083]; HSPA1A (BioGRID) [PMID 24552808].
MAPRE1 interacts with HSPA1B (BioGRID) [PMID 24552808]; HSPA5 (IntAct/BioGRID) [PMID 27173435, 35271311]; HSPA7 (BioGRID) [PMID 24552808]; HSPA8 (BioGRID) [PMID 32687490]; HYI (IntAct/BioGRID) [PMID 26496610]; IFT52 (IntAct/BioGRID) [PMID 27173435]; IKBKE (IntAct) [PMID 17353931]; IKBKG (BioGRID) [PMID 24552808]; IQCB1 (IntAct/BioGRID) [PMID 21565611]; ISY1 (BioGRID) [PMID 35271311]; ITGA4 (BioGRID) [PMID 22623428]; ITPRID2 (IntAct/BioGRID) [PMID 26496610]; JAKMIP1 (BioGRID) [PMID 35271311]; JUN (BioGRID) [PMID 35271311]; JUP (BioGRID) [PMID 29162697]; KAT2B (BioGRID) [PMID 23001180]; KAT5 (BioGRID) [PMID 23001180]; KIAA1191 (BioGRID) [PMID 34079125]; KIAA1217 (BioGRID) [PMID 29162697, 34079125, 35271311]; KIF11 (BioGRID) [PMID 34079125]; KIF14 (BioGRID) [PMID 34079125]; KIF18B (IntAct/BioGRID) [PMID 26186194, 26496610, 27173435, 28514442, 33961781, 34079125 and 1 more]; KIF1A (BioGRID) [PMID 35271311]; KIF1B (BioGRID) [PMID 34079125]; KIF23 (BioGRID) [PMID 35271311].
MAPRE1 interacts with KIF2A (BioGRID) [PMID 34079125, 35271311]; KIF2C (IntAct/BioGRID) [PMID 19543227, 19632184, 23001180, 26496610, 27173435, 27698945 and 3 more]; KIF3A (IntAct) [PMID 26496610]; KIFAP3 (IntAct) [PMID 26496610]; KIFBP (BioGRID) [PMID 35271311]; KLHL12 (IntAct/BioGRID) [PMID 32296183]; KLHL21 (BioGRID) [PMID 27641145]; KNSTRN (IntAct/BioGRID) [PMID 26496610, 32296183, 34079125, 35271311]; KPNA3 (BioGRID) [PMID 35271311]; KPNA4 (BioGRID) [PMID 35271311]; KPNB1 (BioGRID) [PMID 35271311]; KRT8 (BioGRID) [PMID 34079125]; KTN1 (BioGRID) [PMID 35271311]; LARP1 (BioGRID) [PMID 35271311]; LARP4 (BioGRID) [PMID 35271311]; LCA5 (IntAct/BioGRID) [PMID 26638075]; LIMA1 (IntAct/BioGRID) [PMID 26496610]; LIMCH1 (IntAct) [PMID 26496610]; LMNB2 (BioGRID) [PMID 35271311]; LMO2 (IntAct/BioGRID) [PMID 25416956, 32296183]; LMO7 (BioGRID) [PMID 34079125]; LPP (BioGRID) [PMID 34079125]; LRP1 (BioGRID) [PMID 20205790]; LRRK2 (IntAct/BioGRID) [PMID 31046837]; LSM14A (BioGRID) [PMID 34079125].
MAPRE1 interacts with LUZP1 (IntAct/BioGRID) [PMID 26496610, 34079125]; MACF1 (IntAct/BioGRID) [PMID 23001180, 26186194, 28514442, 33961781, 34079125, 35271311]; MACROH2A1 (BioGRID) [PMID 35271311]; MAGOH (BioGRID) [PMID 35271311]; MAP1B (BioGRID) [PMID 35271311]; MAP1S (BioGRID) [PMID 34079125]; MAP2 (BioGRID) [PMID 34079125]; MAP7 (BioGRID) [PMID 34079125]; MAP7D1 (BioGRID) [PMID 34079125]; MAP7D2 (BioGRID) [PMID 34079125]; MAP7D3 (BioGRID) [PMID 34079125]; MAP9 (BioGRID) [PMID 34079125]; MAPRE2 (IntAct/BioGRID) [PMID 25416956, 26186194, 27173435, 28514442, 30217970, 32296183 and 3 more]; MAPRE3 (IntAct/BioGRID) [PMID 23001180, 25416956, 26186194, 26264872, 27107012, 27173435 and 10 more]; MAPT (IntAct/BioGRID) [PMID 26269332, 30668577, 34079125, 35063084, 36634849]; MARCHF7 (IntAct/BioGRID) [PMID 32296183, 35271311]; MAST4 (BioGRID) [PMID 34079125]; MAVS (BioGRID) [PMID 34079125]; MAX (BIND) [PMID 12808131]; MCC (IntAct) [PMID 17353931]; MCM6 (BioGRID) [PMID 35271311]; MED26 (BioGRID) [PMID 35271311]; MEOX2 (BioGRID) [PMID 32296183]; MIB1 (IntAct/BioGRID) [PMID 26496610, 35271311]; MIER1 (IntAct) [PMID 26496610].
MAPRE1 interacts with MISP (IntAct/BioGRID) [PMID 23574715, 26496610]; MRM3 (BioGRID) [PMID 35271311]; MRPS7 (BioGRID) [PMID 35271311]; MTPAP (BioGRID) [PMID 35271311]; MTREX (IntAct) [PMID 26496610]; MTUS1 (BioGRID) [PMID 34079125]; MTUS2 (IntAct/BioGRID) [PMID 19543227, 23001180, 23595990]; MTX2 (BioGRID) [PMID 35271311]; MYC (BIND) [PMID 12808131]; MYCBP (BioGRID) [PMID 35271311]; MYO10 (BioGRID) [PMID 36861887]; MYO19 (IntAct) [PMID 26496610]; MYO1E (IntAct/BioGRID) [PMID 26496610]; NAV1 (BioGRID) [PMID 25065758, 29162697, 34079125, 35271311]; NAV2 (BioGRID) [PMID 25065758]; NAV3 (BioGRID) [PMID 25065758]; NBR1 (BioGRID) [PMID 33545068]; NCKAP5L (BioGRID) [PMID 34079125, 35271311]; NDC1 (BioGRID) [PMID 35271311]; NDE1 (BioGRID) [PMID 29162697, 35271311]; NDEL1 (BioGRID) [PMID 35271311]; NEFM (BioGRID) [PMID 35271311]; NEK4 (BioGRID) [PMID 34079125]; NEXN (IntAct/BioGRID) [PMID 26496610]; NIN (BioGRID) [PMID 35271311].
MAPRE1 interacts with NSUN2 (BioGRID) [PMID 35271311]; NTRK1 (BioGRID) [PMID 25921289]; NUMA1 (BioGRID) [PMID 35271311]; NUP107 (BioGRID) [PMID 35271311]; NUP133 (BioGRID) [PMID 35271311]; NUP153 (BioGRID) [PMID 35271311]; NUP155 (BioGRID) [PMID 35271311]; NUP160 (BioGRID) [PMID 35271311]; NUP205 (BioGRID) [PMID 35271311]; NUP210 (BioGRID) [PMID 35271311]; NUP214 (BioGRID) [PMID 35271311]; NUP35 (BioGRID) [PMID 35271311]; NUP37 (BioGRID) [PMID 35271311]; NUP42 (BioGRID) [PMID 35271311]; NUP43 (BioGRID) [PMID 35271311]; NUP50 (BioGRID) [PMID 35271311]; NUP54 (BioGRID) [PMID 35271311]; NUP58 (BioGRID) [PMID 35271311]; NUP62 (BioGRID) [PMID 35271311]; NUP85 (BioGRID) [PMID 35271311]; NUP88 (BioGRID) [PMID 35271311]; NUP93 (BioGRID) [PMID 35271311]; NUP98 (BioGRID) [PMID 35271311]; NUPR1 (IntAct/DIP/BioGRID) [PMID 16478804, 19650074]; NXF1 (BioGRID) [PMID 35271311].
MAPRE1 interacts with OFD1 (IntAct/BioGRID) [PMID 26496610, 26638075]; OLA1 (BioGRID) [PMID 22863883]; PA2G4 (BioGRID) [PMID 35271311]; PABPC1 (BioGRID) [PMID 34079125, 35271311]; PABPC4 (BioGRID) [PMID 35271311]; PAFAH1B1 (IntAct/BioGRID) [PMID 22863883, 27173435, 35271311]; PATL1 (BioGRID) [PMID 34079125]; PAX6 (IntAct/BioGRID) [PMID 32296183]; PCM1 (IntAct/BioGRID) [PMID 26496610, 35271311]; PCNT (IntAct/BioGRID) [PMID 26496610, 35271311]; PDE4DIP (IntAct/BioGRID) [PMID 25416956, 26186194, 26496610, 28514442, 29162697, 31515488 and 2 more]; PEBP1 (BioGRID) [PMID 34079125]; PIBF1 (IntAct/BioGRID) [PMID 26496610, 35271311]; PIK3R4 (HPRD) [PMID 12388762]; PKP3 (BioGRID) [PMID 29162697]; PLEC (IntAct/BioGRID) [PMID 26496610]; PLEKHA4 (BioGRID) [PMID 31091453]; PLEKHA5 (BioGRID) [PMID 34079125]; PLK1 (BioGRID) [PMID 34079125]; POLE2 (IntAct/BioGRID) [PMID 25416956, 32296183]; POM121B (BioGRID) [PMID 35271311]; PPIG (BioGRID) [PMID 35271311]; PPIL3 (BioGRID) [PMID 35271311]; PPP1CA (IntAct/BioGRID) [PMID 27173435, 35271311]; PPP1CB (BioGRID) [PMID 35271311].
MAPRE1 interacts with PPP1R12A (BioGRID) [PMID 35271311]; PPP1R13B (BioGRID) [PMID 34079125]; PPP1R13L (IntAct/BioGRID) [PMID 26186194, 26496610, 28514442, 29162697, 29743530, 33961781 and 2 more]; PPP1R9B (BioGRID) [PMID 35271311]; PQBP1 (IntAct/BioGRID) [PMID 25416956, 32296183]; PRKACA (IntAct/BioGRID) [PMID 23455922, 26496610, 29162697, 35271311]; PRKACB (IntAct/BioGRID) [PMID 23455922, 26496610, 36736316]; PRKAR2A (IntAct/BioGRID) [PMID 26496610, 27107012, 29162697, 35271311]; PRKAR2B (IntAct/BioGRID) [PMID 28514442, 33961781, 35271311]; PRKCA (BioGRID) [PMID 36736316]; PRPF3 (BioGRID) [PMID 30217970]; PRRC2A (BioGRID) [PMID 34079125]; PRRC2B (BioGRID) [PMID 34079125, 35271311]; PRRC2C (BioGRID) [PMID 35271311]; PSMA1 (IntAct/BioGRID) [PMID 25416956, 32296183]; PSMB1 (IntAct/BioGRID) [PMID 27173435]; PSMD12 (BioGRID) [PMID 35271311]; PSMD6 (BioGRID) [PMID 35271311]; PSRC1 (BioGRID) [PMID 34079125, 35271311]; QARS1 (IntAct/BioGRID) [PMID 26496610, 35271311]; QDPR (BioGRID) [PMID 35271311]; RAB11FIP3 (BioGRID) [PMID 35271311]; RAB35 (IntAct/BioGRID) [PMID 26496610]; RAE1 (BioGRID) [PMID 35271311]; RALBP1 (BioGRID) [PMID 35271311].
MAPRE1 interacts with RANBP2 (BioGRID) [PMID 35271311]; RANGAP1 (BioGRID) [PMID 35271311]; RAPH1 (BioGRID) [PMID 34079125]; RASEF (BioGRID) [PMID 35271311]; RBM8A (BioGRID) [PMID 35271311]; RCC1 (BioGRID) [PMID 35271311]; REPS1 (BioGRID) [PMID 35271311]; RET (BioGRID) [PMID 26496610, 35271311]; RGPD5 (BioGRID) [PMID 35271311]; RGPD6 (BioGRID) [PMID 35271311]; RNPS1 (BioGRID) [PMID 35271311]; RPL10A (BioGRID) [PMID 35271311]; RPL35 (BioGRID) [PMID 35271311]; RPL7 (BioGRID) [PMID 35271311]; RPLP1 (BioGRID) [PMID 35271311]; RPS25 (BioGRID) [PMID 35271311]; RPS27L (BioGRID) [PMID 35271311]; RPS29 (BioGRID) [PMID 35271311]; RPS6 (BioGRID) [PMID 35271311]; RRBP1 (BioGRID) [PMID 35271311]; RRP15 (BioGRID) [PMID 35271311]; RYBP (IntAct) [PMID 34316702]; SAP18 (BioGRID) [PMID 35271311]; SCAMP1 (BioGRID) [PMID 35271311]; SCOC (BioGRID) [PMID 35271311].
MAPRE1 interacts with SEC16A (IntAct/BioGRID) [PMID 26496610]; SEC61G (BioGRID) [PMID 35271311]; SEPTIN9 (BioGRID) [PMID 29162697, 34079125]; SGF29 (BioGRID) [PMID 35271311]; SH3D19 (BioGRID) [PMID 34079125]; SHOC2 (IntAct/BioGRID) [PMID 31980649]; SKA3 (BioGRID) [PMID 34079125]; SLAIN1 (BioGRID) [PMID 30217970, 34079125, 35271311]; SLAIN2 (BioGRID) [PMID 29162697, 34079125, 35271311]; SMARCE1 (BioGRID) [PMID 34079125]; SMPD4 (BioGRID) [PMID 35271311]; SNCA (BioGRID) [PMID 36634849]; SND1 (BioGRID) [PMID 34079125]; SNRNP40 (BioGRID) [PMID 35271311]; SNRPD2 (BioGRID) [PMID 22863883]; SNRPE (BioGRID) [PMID 22863883]; SNRPF (BioGRID) [PMID 22863883]; SNU13 (BioGRID) [PMID 35271311]; SORBS2 (IntAct/BioGRID) [PMID 26496610]; SPAG5 (IntAct/BioGRID) [PMID 26496610, 29162697, 34079125, 35271311]; SPDL1 (BioGRID) [PMID 35271311]; SPDYE2 (IntAct/BioGRID) [PMID 25416956, 32296183]; SPDYE2B (BioGRID) [PMID 32296183]; SPDYE6 (IntAct) [PMID 32296183]; SPECC1 (IntAct/BioGRID) [PMID 26496610, 34079125, 35271311].
MAPRE1 interacts with SPECC1L (BioGRID) [PMID 35271311]; SPTAN1 (IntAct/BioGRID) [PMID 22939629, 26496610, 35271311]; SPTBN1 (IntAct/BioGRID) [PMID 26496610, 35271311]; SRC (BioGRID) [PMID 27698945]; SRP54 (BioGRID) [PMID 35271311]; SRP68 (BioGRID) [PMID 35271311]; SRPK2 (BioGRID) [PMID 26167880]; SRRM2 (BioGRID) [PMID 35271311]; SSBP1 (BioGRID) [PMID 35271311]; SSR3 (BioGRID) [PMID 35271311]; SSX2IP (IntAct/BioGRID) [PMID 26496610]; STAU1 (BioGRID) [PMID 36232890]; STIM1 (IntAct/BioGRID) [PMID 19632184, 23698468, 34079125, 35271311]; STK11 (BioGRID) [PMID 24552808]; SUMO1 (BioGRID) [PMID 35271311]; SUMO3 (BioGRID) [PMID 26344197]; SUZ12 (BioGRID) [PMID 35271311]; SVIL (IntAct/BioGRID) [PMID 26496610]; SYBU (IntAct/BioGRID) [PMID 26496610, 29162697, 34079125, 35271311]; SYNJ2 (BioGRID) [PMID 34079125]; SYNPO (IntAct/BioGRID) [PMID 26496610]; TACC1 (BioGRID) [PMID 34079125, 35271311]; TACC2 (BioGRID) [PMID 34079125]; TACC3 (BioGRID) [PMID 34079125]; TANC1 (BioGRID) [PMID 34079125].
MAPRE1 interacts with TANC2 (IntAct/BioGRID) [PMID 27173435]; TAOK2 (IntAct/BioGRID) [PMID 26496610, 29162697, 34079125, 35271311]; TBC1D31 (IntAct/BioGRID) [PMID 26496610]; TBCB (BioGRID) [PMID 22863883]; TDRD3 (BioGRID) [PMID 34079125]; TENT5C (BioGRID) [PMID 32963011]; TERF1 (IntAct/BioGRID/HPRD) [PMID 11701125, 11943150]; TEX10 (BioGRID) [PMID 35271311]; TIMM13 (IntAct) [PMID 26496610]; TIPARP (BioGRID) [PMID 35439318]; TMCC1 (BioGRID) [PMID 35271311]; TMEM131 (BioGRID) [PMID 34079125]; TMEM184C (BioGRID) [PMID 35271311]; TMOD1 (IntAct/BioGRID) [PMID 26496610]; TPM4 (IntAct/BioGRID) [PMID 26496610]; TPRN (IntAct/BioGRID) [PMID 26496610]; TPT1 (BioGRID) [PMID 28846114]; TRAF2 (BioGRID) [PMID 24552808]; TRAF6 (IntAct) [PMID 17353931]; TRIM36 (BioGRID) [PMID 34079125]; TRIM67 (BioGRID) [PMID 36215168]; TRIO (BioGRID) [PMID 25065758, 34079125, 35271311]; TROAP (IntAct/BioGRID) [PMID 25416956, 28514442, 32296183, 33961781, 34079125]; TTBK1 (BioGRID) [PMID 33961781]; TTBK2 (BioGRID) [PMID 34079125, 35271311].
MAPRE1 interacts with TUBA1A (BioGRID) [PMID 16455083]; TUBB (BioGRID) [PMID 16455083, 23128140]; TXLNA (IntAct) [PMID 26496610]; U2AF2 (BioGRID) [PMID 26641092]; UBE2I (BioGRID) [PMID 35271311]; UBE2M (BioGRID) [PMID 28581483]; UCHL3 (BioGRID) [PMID 26344197]; UFD1 (BioGRID) [PMID 34079125]; UNK (BioGRID) [PMID 25737280]; USP10 (BioGRID) [PMID 35271311]; USP45 (IntAct) [PMID 26496610]; UTP14A (BioGRID) [PMID 35271311]; VASP (BioGRID) [PMID 34079125]; VCAM1 (IntAct/BioGRID) [PMID 19738201, 22623428]; VDAC1 (BioGRID) [PMID 35271311]; VDAC3 (BioGRID) [PMID 35271311]; VEZT (BioGRID) [PMID 35271311]; VHL (IntAct) [PMID 17825299]; VIM (BioGRID) [PMID 34079125, 35271311]; WDR1 (IntAct/BioGRID) [PMID 26496610]; WDR5 (BioGRID) [PMID 33022573]; WDR62 (BioGRID) [PMID 35271311]; WDR90 (IntAct/BioGRID) [PMID 26496610]; XPO1 (BioGRID) [PMID 35271311]; YES1 (IntAct/BioGRID) [PMID 26496610].
MAPRE1 interacts with YWHAZ (BioGRID) [PMID 22863883]; ZC2HC1A (BioGRID) [PMID 34079125]; ZC3H14 (BioGRID) [PMID 35271311]; ZC3H15 (BioGRID) [PMID 35271311]; ZNF598 (BioGRID) [PMID 35271311]; ZNF653 (IntAct/BioGRID) [PMID 32296183]; ZRANB1 (BioGRID) [PMID 35944360].